Organism: Homo sapiens
Source: Enrichr library CellMarker 2024
Set type: marker genes of a cell type
Resource: http://bio-bigdata.hrbmu.edu.cn/CellMarker/

Genes (9):
- IFI27 (interferon alpha inducible protein 27)
- ITGA1 (integrin subunit alpha 1)
- TIMP3 (TIMP metallopeptidase inhibitor 3)
- PCDH17 (protocadherin 17)
- VWF (von Willebrand factor)
- NR2F2 (nuclear receptor subfamily 2 group F member 2)
- PECAM1 (platelet and endothelial cell adhesion molecule 1)
- PROX1 (prospero homeobox 1)
- TM4SF1 (transmembrane 4 L six family member 1)

Gene set: Endothelial Cell Spleen Human
